Organism: Homo sapiens
Source: Gene Ontology annotations
Aspect: molecular function
Evidence codes: IDA direct assay; IPI physical interaction

Genes annotated directly (3):
- CAPN7 (calpain 7): enables, IPI with IST1 PMID:20849418
- CHMP1B (charged multivesicular body protein 1B): enables, IDA (has input VPS4A) PMID:16174732
- IST1 (IST1 factor associated with ESCRT-III): enables, IPI with VPS4B PMID:19129479; IPI with VPS4A PMID:19129479; IPI with VPS4A PMID:19129480

GO term: MIT domain binding
Binding to a MIT protein domain. The MIT domain is found in vacuolar sorting proteins, spastin (probable ATPase involved in the assembly or function of nuclear protein complexes), and a sorting nexin, which may play a role in intracellular trafficking.
Identifier: GO:0090541
Parent terms: is a protein domain specific binding
